Organism: Mus musculus
Source: miEAA, miRWalk GO mature

microRNAs (5):
mmu-miR-26a-5p mmu-miR-15a-5p mmu-miR-181a-5p mmu-miR-9-5p mmu-miR-7578

microRNA set: GO0071480 cellular response to gamma radiation
